Gene set: 15548687-table1
Species: Homo sapiens
Database: Harmonizome dataset GeneSigDB Published Gene Signatures
Study: PMID:15548687
Link: http://genesigdb.org/genesigdb/signaturedetail.jsp?signatureId=15548687-table1
Set type: PubMedID
Association: gene-PubMedID associations by PubMedID of publication reporting gene signature
Measurement: association by data aggregation

Genes (28):
- ZDHHC21 (zDHHC palmitoyltransferase 21)
- BHLHE22 (basic helix-loop-helix family member e22)
- EZH2 (enhancer of zeste 2 polycomb repressive complex 2 subunit)
- PCDH11X (protocadherin 11 X-linked)
- OLFM1 (olfactomedin 1)
- UGT3A2 (UDP glycosyltransferase family 3 member A2)
- ADRB3 (adrenoceptor beta 3)
- ADRB1 (adrenoceptor beta 1)
- CNMD (chondromodulin)
- EGR2 (early growth response 2)
- BCL11B (BCL11 transcription factor B)
- ARX (aristaless related homeobox)
- CCND1 (cyclin D1)
- FAM156B (family with sequence similarity 156 member B)
- NPY1R (neuropeptide Y receptor Y1)
- PRSS35 (serine protease 35)
- PCDH8 (protocadherin 8)
- CYP26B1 (cytochrome P450 family 26 subfamily B member 1)
- PAPPA (pappalysin 1)
- JAK1 (Janus kinase 1)
- GDF10 (growth differentiation factor 10)
- CCK (cholecystokinin)
- NPY5R (neuropeptide Y receptor Y5)
- DKK2 (dickkopf Wnt signaling pathway inhibitor 2)
- KCNAB3 (potassium voltage-gated channel subfamily A regulatory beta subunit 3)
- RNF141 (ring finger protein 141)
- MAGED4 (MAGE family member D4)
- ITM2A (integral membrane protein 2A)
